# ICD10:E14

Organism: Homo sapiens
Source: DISEASES (Jensen lab), knowledge channel; confidence from 1 to 5

Genes annotated directly: confidence 5, MedlinePlus | confidence 4, UniProtKB-KW (24):
ABCC8, APPL1, BLK, CCR5, CDKAL1, CEL, CTLA4, FOXP3, GCK, HNF1A, HNF1B, HNF4A, IL2RA, INS, IRS1, KCNJ11, KCNQ1, KLF11, NEUROD1, PAX4, PDX1, PTPN22, SUMO4, TCF7L2

Genes annotated directly: confidence 4, UniProtKB-KW (64):
- PLAGL1 (PLAG1 like zinc finger 1)
- CLPS (colipase)
- SH2B3 (SH2B adaptor protein 3)
- PTPRN (protein tyrosine phosphatase receptor type N)
- YIPF5 (Yip1 domain family member 5)
- MCF2L2 (MCF.2 cell line derived transforming sequence-like 2)
- GSK3B (glycogen synthase kinase 3 beta)
- PCYT1A (phosphate cytidylyltransferase 1A, choline)
- SLC30A8 (solute carrier family 30 member 8)
- DYRK1B (dual specificity tyrosine phosphorylation regulated kinase 1B)
- CISD2 (CDGSH iron sulfur domain 2)
- UCP1 (uncoupling protein 1)
- CAVIN1 (caveolae associated protein 1)
- MIA3 (MIA SH3 domain ER export factor 3)
- IER3IP1 (immediate early response 3 interacting protein 1)
- RFX6 (regulatory factor X6)
- AGPAT2 (1-acylglycerol-3-phosphate O-acyltransferase 2)
- BCAR1 (BCAR1 scaffold protein, Cas family member)
- DNAJC3 (DnaJ heat shock protein family (Hsp40) member C3)
- CAPN10 (calpain 10)
- SLC16A13 (solute carrier family 16 member 13)
- CLEC16A (C-type lectin domain containing 16A)
- DUT (deoxyuridine triphosphatase)
- SLC2A4 (solute carrier family 2 member 4)
- PPARG (peroxisome proliferator activated receptor gamma)
- BSCL2 (BSCL2 lipid droplet biogenesis associated, seipin)
- SLC16A11 (solute carrier family 16 member 11)
- STAT3 (signal transducer and activator of transcription 3)
- PTPRN2 (protein tyrosine phosphatase receptor type N2)
- AKT2 (AKT serine/threonine kinase 2)
- ZFP57 (ZFP57 zinc finger protein)
- TRMT10A (tRNA methyltransferase 10A)
- DCAF17 (DDB1 and CUL4 associated factor 17)
- ANGPTL8 (angiopoietin like 8)
- CELA2A (chymotrypsin like elastase 2A)
- SLC19A2 (solute carrier family 19 member 2)
- PPP1R15B (protein phosphatase 1 regulatory subunit 15B)
- ADRB3 (adrenoceptor beta 3)
- EIF2AK3 (eukaryotic translation initiation factor 2 alpha kinase 3)
- MT-ND1 (mitochondrially encoded NADH dehydrogenase 1)
- CD38 (CD38 molecule)
- PPP1R3A (protein phosphatase 1 regulatory subunit 3A)
- MAFA (MAF bZIP transcription factor A)
- ENPP1 (ectonucleotide pyrophosphatase/phosphodiesterase 1)
- MANF (mesencephalic astrocyte derived neurotrophic factor)
- UCP3 (uncoupling protein 3)
- ADIPOQ (adiponectin, C1Q and collagen domain containing)
- PTF1A (pancreas associated transcription factor 1a)
- MAPK8IP1 (mitogen-activated protein kinase 8 interacting protein 1)
- RETN (resistin)
- GSK3A (glycogen synthase kinase 3 alpha)
- GLIS3 (GLIS family zinc finger 3)
- GCGR (glucagon receptor)
- ALMS1 (ALMS1 centrosome and basal body associated protein)
- GYS1 (glycogen synthase 1)
- TBC1D4 (TBC1 domain family member 4)
- LIPE (lipase E, hormone sensitive type)
- LEP (leptin)
- INPPL1 (inositol polyphosphate phosphatase like 1)
- IFIH1 (interferon induced with helicase C domain 1)
- CAV1 (caveolin 1)
- DMXL2 (Dmx like 2)
- INSR (insulin receptor)
- WFS1 (wolframin ER transmembrane glycoprotein)

Genes annotated directly: confidence 4, AmyCo (4):
- APOE (apolipoprotein E)
- HSPG2 (heparan sulfate proteoglycan 2)
- IAPP (islet amyloid polypeptide)
- APCS (amyloid P component, serum)

Genes annotated directly: confidence 5, MedlinePlus (8):
IGF2BP2, ITPR3, HLA-DQA1, HLA-DQB1, HLA-DRB1, IL6, MTNR1B, OAS1
